Organism: Caenorhabditis elegans
Source: WormEnrichr library GO Biological Process 2018
Set type: genes annotated to a Gene Ontology biological process

Genes (18):
mes-1 lgl-1 dhc-1 cdc-42 zyg-8 cls-3 atx-2 dcn-1 par-3 let-711 cls-1 cls-2 lin-5 saps-1 csn-3 pab-1 pph-6 par-6

Gene set: establishment of spindle localization (GO:0051293)
